loss
Homo sapiens, Harmonizome dataset GeneRIF Biological Term Annotations

Set type: biological term
Association: gene-biological term associations from literature-supported statements describing functions of genes
Measurement: association by literature curation

Genes (2479):
MIER1, RAD17, NCOR1, MIR122, CELF2, PHOX2B, ETS1, CXCL13, PTPRU, LIG4, CDKN2C, ITPR1, GP6, CASR, ADAM12, TNC, PTGER4, MTUS1, HIP1R, MSRA, GSK3A, TP73, CTNS, CLDN3, SYK,
SERPINB9, NDP, MAX, APOBEC3B, YWHAG, PARP10, HOXA5, PRKCZ, PHLPP1, BMP4, CYP27A1, OGT, LEPR, SERPINA1, CGN, NUP153, NFAT5, LLGL2, PTPRM, CUBN, ATP2B2, SMS, ERLIN2, OPRK1, PRMT1,
MIR29A, TOM1L1, NT5E, AQP2, SLC17A7, GJC1, MCM10, HSPA9, AZGP1, ENDOG, SPRED2, PLK1, KDM5C, SMARCE1, TMEM70, TRIM62, PSMD9, SBF2, DPP4, PTPRS, C2CD3, NOX1, RNF139, CTSS, COPS6,
GMPR2, SLC17A5, EGLN1, PON1, IL15, KLRD1, IFT88, HHEX, ERAS, DFNA18, CREB3L1, DNM1L, KRT13, MDM2, HMGN5, F2R, SI, MTR, UNG, USH2A, CD3G, VOPP1, APOC1, MTNR1A, BEST1,
ALK, MAOA, ITGB1, CASP3, ANO1, BAX, AVP, CTH, NCSTN, PRRX1, BMF, MIRLET7A1, RYR2, IGF1R, SPARCL1, HOXA1, FLCN, SPINT1, ASB2, PTPN2, ELK3, MTHFD1, CIDEC, ARNT2, ADAM10,
IL11, PBRM1, TSC1, HNF1A, TNFAIP3, HLA-E, DES, MSN, TWNK, MT1F, TPMT, TGFBI, SLC39A1, SREBF1, APOE, SPP1, GNG7, NEU3, MSLNL, UCP3, CGB5, ADORA1, GPD1, BDNF, RAC1,
LAPTM5, PSME1, PLAUR, NGF, ERRFI1, WHRN, MICU2, SEMA3E, BRINP1, PPFIA2, HOXA9, GNRHR, EP300, TGFB1I1, CNOT8, GATA1, ATAD3A, FOLH1, DNAAF4, CHRNA4, ACTR3, PYCARD, AGTR2, MIR146B, CD99,
ORAI1, MSH3, RFC3, CACNA2D3, IAPP, TP53, BOLL, NUP155, PTPRD, CENPE, MEOX2, ZEB2, IL23R, MIR26B, MAL, IKBKB, NRP2, ALS2, DOK2, DNAJA3, CSNK1E, PRSS27, DIAPH1, FOXO4, HOXB13,
INHA, VCAN, MIR379, SERPINE1, PRKD1, STIP1, MFN2, PTGS2, GRIA3, HOXC13, SLC26A1, IGF2, SPTAN1, STAR, TLN1, KCTD6, DIO2, RORB, HMGB1, HLA-DPB1, DAB2, SOD2, SOX10, CDH11, XRCC2,
CLRN1, SCD, E2F4, SPTLC1, LAMA3, CCND1, RHBDD3, SLC4A11, OGA, HLA-B, MED1, SDHB, NUCB2, NEK8, SPATA2, CYP3A4, DNMT3L, REXO2, ALOX12B, PINX1, PINK1, SMARCC1, TRPC4, EFNA2, CYP11B1,
MDM4, FREM2, HFE, ITGA4, LHCGR, GNAS, APAF1, PIGA, CCN1, DMBT1, ANXA5, RAD21, MOB1A, GSTM1, PSEN2, FHIT, MIR106A, CEP152, NRP1, MSH2, MYH9, CDC73, CHD8, CISD1, SMTN,
EPHB1, CD79A, RSU1, MSI1, RNASET2, HAVCR2, GLI3, MIR29C, MBL2, TCEAL4, KIF4A, INSL4, GATA6, KLF9, TP53BP2, KCNA5, AJAP1, CTSB, GRM7, FLNA, TGFBR1, HTR1A, ADAMTS13, NGFR, PHF3,
HNRNPK, GARS1, MZB1, IGK, IGFBP7, CAV1, C4A, SETD1B, PLIN1, CEBPA, HIF1A, ABI3BP, HACE1, ALPP, MAPKAP1, SORBS2, FERMT3, HNRNPA2B1, OXT, CD40LG, ALAS2, POLG, SLC19A1, KRT7, BRCA2,
NPC1, MCL1, L3MBTL1, TBX5, ILK, TCN2, MRE11, MIR93, TERF1, CDC42BPA, MOXD2P, F13B, C4BPA, GJA1, SLC26A4, PER1, IL16, SERPING1, GHRL, ING4, BCLAF1, GCDH, MME, ING3, CALCR,
S100A6, CTSL, VEGFA, ZMPSTE24, MPZ, IL12RB1, RNASE8, ITLN1, PCLAF, RGS16, KISS1R, PDSS2, PLAGL1, S1PR5, DSC2, SRC, PRPS1, IGFALS, PON2, MSTN, FOXE1, SPI1, KCNJ5, MLH1, MIR200C,
DACT2, OCA2, CTBP1, TMEFF2, KDR, NF1, RREB1, MIR424, SCARB1, PRKAR2B, KCNV2, VTCN1, ID1, NAT2, GNA12, MT1G, ILDR1, RYR1, ANGPT1, TFF1, LDB3, CHIA, MYO1A, POU3F2, IDO1,
APOA5, PITX2, JAK1, SACS, GRN, FSHR, H3-4, AQP7, BLCAP, ATXN2, RPS6KA1, KEAP1, FCGR3A, TRPC6, MIR181C, NFASC, PAX8, CBS, ATP2A2, DDR2, SETD1A, SLC1A2, TWIST1, RAB25, MIR26A1,
MSH6, HSPA1B, RAPGEF1, WNT3, NEDD4L, MT-CYB, PEBP1, MIR199A1, TERT, H19, PROZ, CDC25C, NRAS, NKX2-5, LIN28A, NR5A1, AGO3, RHO, REST, OPTN, CFTR, TRPV2, GRM3, PLK4, SOCS7,
EIF2A, SGCE, CASP2, SOX11, RAD54B, CDK6, XPA, MIR1-2, RPGRIP1L, FIGN, ABCG2, SLC40A1, ABCC6, SFRP5, FGF2, BACE1, E2F7, PAEP, TRPM8, CYBB, PROKR1, ID2, SFMBT1, HAVCR1, RPH3A,
CYP2C9, CLASP2, SLC28A1, DERL3, KTN1, NCR1, MAGEA2, OGG1, SHROOM2, CXCL12, DAZL, CRB1, YAP1, CCNG1, NOL3, CD63, RPS6KA2, FAAH, CLDN16, SLC6A19, USP11, PERP, SCN2A, TDRD3, SPARC,
AGAP1, HMGCL, BMP2, SYNGAP1, KDM6A, IL20, PRF1, MC1R, DNAJC19, CRB2, PHLDA1, KLF6, GCK, LZTS1, MAD1L1, ID4, HJV, TUBB3, SDC2, IKZF1, IL2RG, ENO3, THBD, PVALB, TTK,
NOS2, CXCR3, JUN, TRPC2, ANTXR2, SRD5A1, MIR132, HIC1, CKMT1B, PPP6C, TJP1, TGDS, DFNY1, CHD7, CD9, MTM1, GGTA1P, UIMC1, ABCA12, FBP1, CAVIN3, ULK1, PIKFYVE, RELN, PSMB9,
CRYGC, KLF4, C4B, SCN3B, BBS1, CCN2, HSF1, MIR142, IL4, MIR515-1, EGLN3, MYO15A, ABCC2, LRP6, DLD, MAPK8, LARP7, FASLG, NPC2, SOCS1, HOXB1, TRIM29, HTATIP2, FMO3, SLC4A1,
NR4A3, LCAT, CLEC7A, MSRB2, KCNAB2, MIR30C1, CSF2, ING2, GPSM2, KLK6, ST13, SIRT6, LIPH, TNFRSF1B, EIF2AK3, ALOX15B, ID3, CYP17A1, CDH13, TLR2, DKK2, H2AX, GUCA1A, CASP1, HSPB1,
RHOBTB2, CENPS, PRKDC, KIF1B, KITLG, ATXN3, PAK2, NR0B1, EDA2R, DOCK7, C1QTNF5, SPTLC2, BCL6, ADIPOQ, SMARCA4, P2RX7, GBA2, ALPL, FGF8, PNMT, PTPRQ, MCOLN1, MEPE, IRS1, PARK7,
SPINK5, ALDH2, AKT2, DLL4, LGI1, CAV3, P2RX2, OCRL, COMT, CDH17, EZR, FGL1, CLEC16A, GPRC5A, AIP, PRDX3, CD320, MVP, CD24, H4C14, OSM, PIAS1, IL17A, EPO, ATG5,
ASH2L, SSBP2, SSH2, MTF1, ADAR, GSN, HHIP, CD200R1, TRAF6, MT-ND1, CBL, CXCR4, SMURF2, HADH, NOS3, NPPB, CXCL14, TTC7A, SDCCAG8, PAK1, ITM2B, DAXX, BNC2, LRP1B, TPX2,
GHSR, CRMP1, ZIC1, CDX2, DCC, CHSY1, FAF1, MAPK9, APLN, ADGRG1, CUX1, SLC22A4, LAMA4, KCTD21, PRDX2, CBFB, RASSF5, S100A8, CASZ1, ARID1B, LRP1, FRS3, KATNAL1, LRTOMT, CCR2,
GDNF, IFNG, PRNP, AIRE, TP53BP1, SIRT1, GPC3, TET1, ANGPTL2, BTK, KLK13, MAPRE2, PNPT1, GIPC3, BACH1, NPHS1, FASN, OPA3, IL2, NGB, KCNH2, KCNJ2, MIR30A, TSHB, ATP6V1B1,
ARL6, BANF1, KRAS, BRMS1, MIR7-1, CEBPB, BIRC5, PRX, FBN3, MMP3, LMNA, SLC29A3, FBN1, SFRP1, ALOXE3, CFLAR, BECN1, LTBP4, NANOG, CYP2J2, STUB1, NR1H4, ATP13A2, PTPN6, TIMP3,
HLTF, IL1RN, RLBP1, CLDN14, LDLR, HSP90AA1, RGS5, NOTCH3, PAF1, BTD, KRT8, GRIA1, G6PC3, F2, WNT5A, OTOF, SATB1, SULT1A1, TJP2, SMN1, CYP2C19, PHF8, TNS1, PLA2G2A, NANOS1,
USF1, SORL1, ABCC3, HLA-DRB1, SOX7, ARG1, CBX4, CACNA1F, CEP250, FGFR1, TNFSF13B, WFS1, INPPL1, ESCO2, MYO1F, HDAC2, DFNB40, OCLN, AFG3L2, TRPV1, SELENBP1, NEGR1, BSN, MIR124-1, MIR524,
MEF2D, GFRA1, CCNE2, SMARCA2, SOSTDC1, ABCC1, MTNR1B, DSG1, GDF9, F7, EOMES, SULF2, NELFA, BLM, SLIT2, AKR1C3, AGT, FBXO7, TP63, VASP, NEUROD1, IL37, AP4E1, MPO, FYN,
EPCAM, LMX1B, TH, ALDH1A1, INS, RAB11A, PYY, RDX, ADIPOR1, HLA-DQB1, CDKN2B, ABCB7, SGPL1, CYP26C1, RAB27A, TPP1, SOX2, IRF3, ELANE, STAT3, ITGB6, TACSTD2, PDIA3, CRNN, LOC390998,
SPRY2, SMAD6, KHDRBS1, NLRP7, NUS1, S100A9, BMP1, DKK3, SOST, MYB, DNMT1, MIR196A1, MIR183, RPE65, PTGER2, SELE, PRKCB, HMX2, TLR9, CYP3A5, REXO1, PRSS2, SALL4, ANKK1, MIR192,
PROKR2, CASP8, RRM2B, SIRT2, LAMTOR5, VSIG1, SCN1B, FLG, CSF1R, HRAS, SERPINC1, AICDA, GJC3, CFHR1, COL10A1, COG8, USP7, MTA3, HLA-A, TMC8, MYO1C, FAM107B, ADA, IDH1, HCST,
PHLDA3, IL36A, F12, TAGLN, CBFA2T3, ADD1, CCDC80, EPS8, HARS2, THEM5, ACVR1C, RERG, MIRLET7F1, PRKCSH, TACC3, SLC18A2, ANK1, PROCR, AQP4, MAD2L1, GATA3, MYO7A, ABCG5, OTOGL, SOX17,
MALAT1, ABCA1, SLC47A1, SPTBN2, PRELID1, MIR506, SH3GLB1, SLC16A4, PLA2G6, CCNE1, MAP3K2, SCN4B, AMPD3, SYNE1, EXO1, COL2A1, HSD11B2, CES1, ECRG4, BUB3, MPP1, GPRIN3, CEP290, ZFP36, PSD3,
SIRT7, IL10, PRKAG2, TNFRSF11A, EGFR, SMARCB1, TNFSF10, PLA2G2D, BAG3, TXNIP, PRKN, DLG4, HCCS, CDKN2A, HMGB2, GOSR2, SOD1, TFCP2, NAIP, EPHB2, ACKR1, NBN, HABP2, STK11, CASC2,
PGF, AMBP, TFRC, CD7, GPX1, SEMA3F, WNT4, PLG, NPY, FAP, DDB2, PMP22, RASSF1, ZMYND10, KCNN4, CCS, PTPN13, CTCF, OFD1, SNAP25, CDKN1B, NHLRC1, SDHAF2, PTPN23, PLA2R1,
TRRAP, TGFBR3, SURF1, DFNA54, CIITA, NCOR2, SIGMAR1, NEIL3, MEG3, EGF, WIF1, L1CAM, RFXAP, MIR125A, PIK3CA, GPC6, XPC, AGL, NDRG1, KIT, CYLD, RB1, BAP1, IL1B, ITGA5,
GLCE, FGB, XRCC1, IRF6, COL1A1, AIPL1, ROCK2, BLID, BBS4, TERF2, SLC19A2, MIR19B1, LOX, BCL2L11, NPAS3, CEACAM1, OTOA, PRPH2, MIR145, NOS1, CCR7, GNMT, MCM2, TCIRG1, KCNJ11,
UBIAD1, TRIO, HDAC6, ARHGDIA, DISC1, NBAT1, TNFRSF14, PROM1, AHI1, MPZL3, HSPA1A, SLC6A3, RAP1GAP, BBC3, MEN1, RNF216, PKHD1, NKX2-1, INPP5B, TTF1, MT3, ITGAV, GRB2, ESR2, ERCC5,
FABP3, NSD2, EPB41L3, KAT6B, CXCL8, CDC42, SIRT3, LCK, MIR146A, KIF24, LCT, TESC, XBP1, LRPPRC, DYSF, REN, TFF3, MAP1LC3B, RUNX1, MIP, NEFL, VWF, ITGAL, PTCH1, PHB1,
CSF3R, CNR1, CYP19A1, TXNRD1, PTGS1, VHL, DKC1, PRKAA2, BHMT, AGO1, ALX4, HOXA2, STX3, STOM, B2M, NEDD9, ERBB3, GNB3, SLC6A4, LCP1, NPTX1, MIR31, ZNF217, CADM3, CHRM1,
MAGEL2, POR, CAPN1, GJD2, PER3, CD274, SDHA, MIR148B, MC3R, BTG3, PSEN1, IFNA1, HSPA4, RTKN, CREB1, CFL1, TNFRSF9, TOP2A, PRTFDC1, ERBB4, SGO1, ACE, POLK, RBM5, CMTM7,
BMPER, VAC14, PRKAR1A, TBX4, AMPD2, SLC5A8, LAMC2, PLXNC1, TIRAP, SRPK3, CD19, LPAR6, HSPE1, FBXW7, DKK1, STMN1, SEMA4D, HOPX, ACO1, LEP, IQCB1, PTPA, IRAK4, MMP13, MMP7,
NTRK2, TFAP2B, PPT2, LGALS8, ALOX15, UCP2, PDGFB, PRDM1, AXL, GPX7, SV2B, PCNA, PJVK, NF2, TOP1, KCNQ1, MYC, SPPL2A, TNFRSF11B, TERF2IP, COL9A2, PRKCD, PTEN, H2BC21, ST8SIA2,
HCN4, EFEMP1, VCAM1, ITPA, SMN2, SNAI2, CD44, HSPD1, NFKB1, EPHB6, MUC16, PROX1, ELMOD2, SLC2A9, FN1, PSMB8, BMPR2, ROCK1, ARL4A, CDH23, CDC6, NRL, MGMT, MIR494, PRSS21,
GRM2, ASS1, PCDH15, SMUG1, LIPC, RTEL1, ITGB2, CEP192, WNT3A, HOMER3, CIDEA, MCTS1, ENPP1, GDF5, SALL2, ZIC2, RPS6KB1, CRTC1, MC2R, HPSE, CTF1, ABO, LYPLAL1, SFRP2, DFFB,
TBK1, RNF168, PRDX1, HPGD, SLC12A3, LAT, HDAC1, CCND3, TMPO, FBP2, C3, ACTG1, PDGFC, MIR18A, CDK8, ARL6IP5, ATP2A3, ADM2, SBDS, SELP, DAPK1, PDCD1, IL10RA, HMX3, TNS3,
NR4A1, RLN1, CHEK1, EGR1, ITGA3, PCNT, EIF2AK2, EPB41, SCN5A, MMP1, NAA15, ACVR1, HTT, BAG6, MYOC, PQBP1, SLC41A1, NELFCD, FANCD2, PDX1, RPRM, INHBB, MTHFR, HLA-DPA1, AHSG,
KDM6B, PAX6, BAG1, ATM, MYD88, OBSL1, ACSL5, ACVR2A, HDAC5, STC1, USH1C, EHD3, AGTR1, HEXIM2, BSND, ITGA2, ADAM3A, CFHR3, G6PD, CD34, ARF6, MMP9, STK39, MST1, MGRN1,
EXT2, KLK7, CADM4, CTNND1, PEPD, DDIT4, SASH1, BCL10, PKD2, DEFB4A, RHOBTB1, EDNRB, E2F1, THBS1, GSTT1, PTPRC, FOXP3, SORT1, VGLL4, EBAG9, SUFU, MAPT, BUB1, KCNQ2, MAFB,
UNC5C, SLC12A2, LGALS1, TPH2, RASD1, NCF2, CLCN2, ZFP57, DLK1, AHR, ATP8B1, CDH2, GPER1, TGFBR2, CYP27B1, TSPAN7, NFATC4, EHF, TRIM27, HSPA5, F13A1, KRT74, FOXM1, ZNF367, GNA11,
IGF2R, MYCL, MAPK3, RBM3, NCF1, VTRNA2-1, SLC16A7, RFC1, UCP1, RBMS3, PLP1, DLG1, TLE1, POLE, HDAC3, DCUN1D1, TPM1, SUZ12, ELMOD1, VANGL1, MIR126, S100P, MIR137, TRNT1, PITX1,
CLN3, RNR2, MAF, BCL2, ALDH1A2, LGR5, NEUROG1, MIR206, FGFR4, CAV2, JAK2, WTIP, SLC9A6, THEMIS2, CSMD1, SOS1, GSK3B, CBX7, DOK7, POSTN, INSR, PALB2, DLX5, PCSK9, TLR4,
PDGFRA, RAD51, RAD9A, BCL2L10, MDC1, TFAM, PAX3, CLDN1, PRKG1, FMR1, NOG, SHBG, BHLHE41, RIGI, MIR29B1, MBP, CD46, POLB, NUP62, PPARGC1A, HBA2, RNASEH2A, DLC1, DMD, NCAM1,
CIRBP, RBL2, BRIP1, GAK, RXRA, NOTCH2, HMGN3, MBNL1, IFNA8, PLS3, VEZF1, PRSS1, SH2D1A, UXT, CCN6, JUP, CST6, KCNQ4, SMARCAL1, MT-CO2, PHF6, IFT140, UPK1A, RS1, HMGN1,
CXCR2, ZDHHC17, PDCD4, GMNN, MECP2, CA9, GJB6, MTCH2, MTAP, ANK3, LHX4, E2F6, IGFBP5, SYVN1, DAZ1, KCNE1, CLDN18, RAB4A, HSPA1L, UBL4A, POT1, FCGR3B, PHC3, A4GALT, MIR125B1,
PTK2, GALE, FKBP1B, ANXA6, GBA1, IGF1, IL7, LARS2, NAPSB, ASXL1, RSPO1, MUC2, ESRRB, WNT11, LPL, NTN4, MARCHF1, MYBL2, MIR17, NDRG2, IKBKG, ATRX, NOTCH1, ST7, NFE2L2,
SHOX, SULF1, FRZB, DBN1, KL, DEGS1, LDHB, CD247, SS18, AKAP12, NAMPT, HPRT1, HEY2, ZFHX3, FOXE3, C9orf72, HMGA2, UMPS, ELF5, CLDN2, PIK3R2, SLC4A4, RAB8A, CDK4, SYNE4,
MIR218-1, MEIS1, MIR127, UPK3A, STING1, ANXA1, RACK1, SMAD4, NEFH, ELN, PKP1, MIR382, EPM2A, CHEK2, ARHGAP4, CHFR, IGFBP1, FABP2, HSD11B1, MYO3A, NOD2, AKR1C1, CHUK, DICER1, BRAF,
CLCA2, FOXC1, VSX2, LCN2, GJB1, FOXA2, PKP3, ITGB3, OPCML, ZNF350, KLRK1, PFKM, PIK3CG, BRINP3, GPX3, MIR200B, PECAM1, SETD2, TXN, PDE4C, SPINT2, TBXT, MIR1291, HCK, THY1,
SERPINB5, MIR135A1, ATP5PB, MIR143, EPHA2, MT1E, CITED4, PLAAT4, HTR2A, SKIL, KLK5, FLT3, YPEL3, PVR, CARD10, ANG, GATA2, MT-ND6, EDN1, ONECUT1, MIR101-1, AGPAT2, MYO6, PRSS8, LTA4H,
COCH, MAP2K4, POU1F1, ATF5, NFKBIA, CEP19, SPDEF, MATK, ESR1, AZF1, SLC12A6, RANBP1, LLGL1, GRIA2, RPGR, POLL, PARVB, MIR100, CASP14, EP400, TNFRSF8, HGF, DAG1, GRXCR2, TRIAP1,
CALR, DSG3, NAPSA, MNX1, NRG1, WWOX, SV2A, S100A4, AREG, SAA1, GRIN1, RAN, CRYGD, CHST6, GSTP1, COL7A1, CACNA1C, FTO, GRIN2C, CLDN4, GZMB, CTSE, NFKBIB, FABP9, KRT20,
NIT1, S100A2, MIR184, TARDBP, ARHGAP44, MMP2, TBC1D14, MAFA, BAD, DEAF1, SF3B1, CRABP1, RUNX2, APOBEC3G, SLC29A1, IYD, CDK5, SLC16A1, RARA, CHAT, AR, FGF3, FABP4, IGFBP3, CASP7,
CD151, PRKCH, ATXN1, ACAT1, IFIH1, F8, SLC2A4, PLCE1, PPM1K, MIR205, SOS2, SMAD1, MAPK1, JPH2, LAIR1, NUCLEOLIN, NUMB, EN2, BDP1, EED, ABCB1, GANAB, CAT, TRIM3, HCRTR1,
XRCC5, ATG16L1, LHX3, PGRMC1, MIF, FGFBP1, VAPB, TRAPPC2, ENO1, CDKN1A, OTOG, NELFB, EYA4, KRT5, DRD4, FUS, ATP6V0A4, GRHL2, KLF13, MIR200A, BUB1B, TNFRSF10A, MIR99A, SPECC1, SMIM1,
GFAP, MT-TS1, TMPRSS3, PDPK1, PIK3R1, CCDC6, CCM2, SHC1, PPP2R2C, CEBPD, MSR1, IL13, VDR, ANGPTL3, AIMP2, CCBE1, RPS19, COL11A2, CACNA1A, PRDX4, KLF5, GPR37, CCNB1, GBP1, EPAS1,
TIMP2, ATF3, UPK1B, CYP2E1, FOS, RBBP5, KIF21A, CX3CR1, MEFV, GRB14, LARGE2, CD226, PDCD5, PTH1R, TNS2, MAP3K1, NFKB2, KRT18, WDR5, LHFPL5, PMS2, MIR23B, SLC46A1, AFDN, ERBB2,
LRIG1, CENPA, POLR3G, SCN1A, YWHAZ, TPO, MITF, GLRX, MIR378A, TPRN, RICTOR, ATP6V0C, PABPN1, ENTPD1, TRPM2, SRY, TLR1, MIR488, UCHL1, HINT1, FERMT1, MIR34A, SHC2, IFNL3, SMURF1,
IL7R, CPB2, USP2, H3C15, MIR141, DMTF1, SNAI1, CILK1, MIR638, NKX3-1, ITIH5, STAB2, APOC3, PAX9, FNDC5, MIR30B, CTNNBIP1, ZEB1, POU4F3, MIR155, CTSC, HPSE2, HLA-G, HLA-C, AKR1C2,
HNRNPA1, SRD5A2, MET, MT-CO1, BAK1, BLNK, USP19, WT1, ABHD12, AIFM1, FADS2, ELK1, AURKB, TOPBP1, MICU1, IFNL4, ATR, SNX1, TFE3, COL4A5, DCD, SDC1, GCG, MEST, MIRLET7I,
FXN, UBE3B, TGFB1, DOCK8, PTGER1, NSMCE2, NAB2, SMC2, IL6ST, TIMP1, PBX1, AKAP5, CTNNB1, DIO1, CCP110, ICAM1, CSPG4, YBX1, PLAU, CABLES1, PKD1, PSMB10, H3-3A, BCL11B, PPL,
CAMK2G, PDE4A, MAGEA4, AQP3, PCDH10, RHOA, IFI16, SLC22A12, MARCHF6, TECTA, FOXF1, COL4A6, HK2, EMD, JPH3, SMAD3, CLDN5, DNAJC15, DNMT3A, SP1, BRCA1, PCBP1, PNPLA3, GSDME, TBX2,
WNT7A, CD14, SLC30A4, NEU2, ABCB11, SAE1, NME1, ABL1, FLT1, STAT1, CDH1, CD82, CBX1, ARID1A, TNFRSF17, ATXN10, ENTPD5, FAS, ACAN, CXADR, ACTN1, APP, GOLM1, APC, SLC22A1,
OPN1LW, THRB, MIR21, AGK, RELA, BCR, STAT5A, ABCG8, CXCL10, MIR138-1, STX11, DEFB114, RHOC, CDKN2D, SSH1, DLEU2, MIR204, C2CD4B, OPA1, TBC1D24, CREBBP, SPOP, NPC1L1, PARD3, DAB2IP,
ZNF366, SLC14A1, BACH2, COL6A3, PDGFA, NDUFA1, BATF2, SSH3, KISS1, CTLA4, PFKFB3, LEF1, AGER, MAG, GAS6, XIAP, LATS2, ALCAM, MIR15A, STAT6, CCN4, CRP, TASP1, NDUFB11, BMP7,
FHL1, ACADS, RIPK3, TM4SF5, LIMD1, ARRB2, FGF21, AQP1, ACE2, TNNI3, OTX2, TYR, PRAME, ZNF205, MIR328, CPT1B, ARX, DDAH1, CCR5, MIR504, F5, SETMAR, MPL, SP100, AKT1,
MCPH1, SHANK3, NR4A2, DMRT3, ARSA, CDK2, MT-ND4, MIR215, LAYN, SERPINB7, SMAD5, BTG1, DNMT3B, NTN1, SLC30A8, LOXHD1, ACHE, FOXN1, PPARA, SLC26A5, C5, IL27, CDH5, NCOA3, DROSHA,
PCGF2, GATA4, HP, PDCD10, PTPN22, CDKN1C, TFAP2A, MIR34B, BID, CDH3, PAQR3, NNAT, PDF, TNFSF11, RALA, NR0B2, LUC7L2, IL1A, BMI1, PALLD, DUOX2, LGALS3, POMT1, NHERF1, PTX3,
TRPM6, PDS5B, RUNX3, MC4R, SUDS3, NYX, GJB2, PRKAA1, CYP2D6, CD28, FKTN, LETM1, PTH, ACADVL, SRD5A3, SUCLA2, MYCN, TST, RARRES1, SOX9, LGALS4, TET2, TGFA, CYBA, SLC34A3,
BSCL2, BDKRB2, SUMF1, MYOF, KCNQ1OT1, APTX, S1PR1, GSTA1, DMRT1, RAPGEF3, PROK1, MIR451A, RTP3, DNALI1, RBP4, TNS4, TRIOBP, RAB39B, MIR375, CD80, SRF, CLOCK, CCL2, CETP, ERCC4,
IRF4, TFAP4, USP9X, CCN5, SERPINF1, RPA2, ADRA2B, ITPR2, VANGL2, NKX6-1, HTN3, MALT1, KCNJ10, CRYAA, MIR335, SDHD, PTPN1, EPB42, CADM1, CDK1, SFN, CLASP1, EIF4EBP1, TMEM100, UCN,
UBE2V2, NCOA1, RASSF2, ZPBP2, ERAL1, TSPYL2, TYROBP, CASP9, HUS1, SLC47A2, IL18, SCNN1A, LATS1, APH1A, MADD, SEMA3A, APOA4, ELAVL1, KMT2A, RBM14, ELF4, CCND2, MICA, GLRX2, IL6,
P2RX3, TYMP, NEWENTRY, CBX3, PSME2, JAK3, GAB1, ING1, TNF, GJB3, DLAT, PCDH8, LOC647859, BCL2L1, CBX5, PTPN11, HRK, PROP1, PRKCA, ERG, MIR501, DMPK, SOCS3, LIF, RXRG,
SLC29A4, ING5, MUC1, ACADM, ADAM15, NNT, SNORD115-1, FOXA1, KCNA1, IL23A, TSC2, FGFR2, TCL1A, DUSP6, TMC1, EIF3F, FBXO31, NDUFA13, MST1R, MCHR1, FKRP, ITGA8, UBA2, DSC3, TNMD,
PHIP, PTPRZ1, CLU, POLDIP3, PAX7, SIM1, TMIE, GAA, FCER1G, NR3C1, APOL1, AAAS, DDX3X, CD40, GLI2, WRN, MUC4, RBP1, CRHR2, PCDH17, FAT1, SQSTM1, PCARE, FOXO1, MED23,
RXFP1, CRY1, ADRB3, VEGFC, GET4, HELZ, IDE, HOXA13, SLC2A1, EXTL3, SMAD7, DRD2, TFPI, TRPM4, ATRNL1, RPS14, HTRA1, MYH14, DELEC1, FSHB, CLCN7, RBFOX1, CLDN9, ESPN, NPM1,
AGO2, RND3, KRIT1, PML, RBM4, MMP8, RET, PRL, ARHGDIB, CD200, POU5F1, MTMR2, PRPF3, OLIG2, CLDN7, APOB, MAP4K1, TAC1, FGF23, KLK10, CXCR5, SDC4, TGM1, MIR125B2, ELMOD3,
FFAR1, NQO2, PROC, HR, MIR101-2, NQO1, COL3A1, CADPS, UBE3A, MKI67, BMPR1A, DLG3, TCF7L2, CYP21A2, MIR491, MTTP, MAPK14, ETV1, EBF1, LEPQTL1, MTOR, KMT2C, SINHCAF, SH3GL2, FGFR3,
FKBP4, GDF15, PABPC1, RGS2, POMC, EZH2, POU3F4, TBL1XR1, PEG3, TRIM28, STAG2, FZD4, ENG, MIR130A, PTCH2, RUNX1T1, RETN, YY1, AMH, TEK, RALBP1, EIF5A, TK2, RERGL, ASIC3,
CRYAB, PARP14, FBXO5, ERCC1, MYBPC3, ZPBP, COL4A4, MIRLET7B, WEE1, CTBP2, MGP, SFTPD, PRDM2, FOXP2, MIR495, AVPR2, CHST14, TYMS, AMER1, ALB, HMOX1, PCBP2, PRMT5, SUCLG2, MIR297,
ANXA2, VIM, CTNNA1, SEMA3B, SNCA, TRIM33, STARD4, ADRB2, ITGB5, PPARG, RHOG, HOXC8, DDX39A, ITGA2B, PGR, DCN, CERT1, EMP3, CASP4, ACTR2, ERCC8, GPBAR1, MAP3K20, DIABLO, MYO5B,
PLCB4, ERCC6, MIR202, ESPL1, TSPY1, NLRP3, SOD3, PDPN, LTBP2, GRHL3, SLC15A2, LDLRAP1, POLH, TNFRSF10B, MIRLET7E, SLC9A1, FMO1, TES, SLC35D1, LRRK2, NDUFAF6, NELFE, MIR151A, F3, IGF2BP3,
HSD17B10, CPEB1, RARB, ADORA2A, NDEL1, H2AZ1, PTPRJ, MIR195, GREM1, FGF10, LARS1, NEU1, CTAGE1, ABCA4, GLI1, MUTYH, HDAC8, ALDH1A3, CYTIP, INPP4B, P2RX1, MIR107, SMAD2, ETV6, DTNBP1,
RAF1, CAPN3, SLC25A25, PARP1, HTRA2, PRDM5, PAX2, ZYX, APOA1, HCRT, AURKA, EXT1, BIN1, CYP46A1, PIEZO1, PTPN5, CFH, SENP1, DIRAS3, BICC1, TAP1, NOX4, IL6R, SERPINB6, MIR16-1,
CTSD, BNIP3, SCRIB, ELL2
